ribosomal large subunit export from nucleus
Gallus gallus, Gene Ontology annotations

The directed movement of a ribosomal large subunit from the nucleus into the cytoplasm.

Identifier: GO:0000055
Synonyms: ribosomal large subunit export from cell nucleus; ribosomal large subunit export out of nucleus; ribosomal large subunit transport from nucleus to cytoplasm; ribosomal large subunit-nucleus export
Parent terms: is a ribosomal subunit export from nucleus
Aspect: biological process
Evidence codes: IBA biological aspect of ancestor; IEA electronic annotation

Genes annotated directly (7):
- NMD3 (NMD3 ribosome export adaptor): involved in, IBA; IEA
- NPM1 (nucleophosmin): involved in, IBA
- NUP160 (nucleoporin 160): involved in, IBA
- NUP88 (nucleoporin 88): involved in, IEA; IBA
- RAN (RAN, member RAS oncogene family): involved in, IBA; IEA
- SDAD1 (SDA1 domain containing 1): involved in, IEA; IBA
- XPO1 (exportin 1): involved in, IBA; IEA
